Organism: Homo sapiens
Source: miEAA, NPInter mature

microRNAs (1):
- hsa-miR-331-3p

microRNA set: IL4R
